Gene list: bcr
Species: Homo sapiens
Database: Harmonizome dataset GeneRIF Biological Term Annotations
Description: breakpoint cluster region. A reciprocal translocation between chromosomes 22 and 9 produces the Philadelphia chromosome, which is often found in patients with chronic myelogenous leukemia. The chromosome 22 breakpoint for this translocation is located within the BCR gene. The translocation produces a fusion protein which is encoded by sequence from both BCR and ABL, the gene at the chromosome 9 breakpoint. Although the BCR-ABL fusion protein has been extensively studied, the function of the normal BCR gene product is not clear. The protein has serine/threonine kinase activity and is a GTPase-activating protein for p21rac. Two transcript variants encoding different isoforms have been found for this gene. [provided by RefSeq, Jul 2008] (NCBI Entrez Gene Database, 613)
Set type: biological term
Association: gene-biological term associations from literature-supported statements describing functions of genes
Measurement: association by literature curation

Genes (64):
ZAP70, TP53, PRKCB, ABL1, FCMR, MTDH, BHLHE40, DDX39B, BTLA, IGKV3-20, CTNNB1, CCL3, TLR9, HNF1A, AFDN, APBA3, CD19, NUCB2, MAL, KMT2A, RALA, PDZK1, FCRL4, CCL4, MCL1,
ARHGDIA, CD27, SRC, GZMB, CR2, HMGB1, BCR, SOD2, CD40LG, BCL2L11, ABR, RHOH, CD40, LAT2, BLNK, CXCR4, LPXN, EGR1, NR2C2, RHOA, IL21, JUN, NRXN1, TNFSF13B, DSG1,
JAK2, IL6, CD79A, FCGR2B, FGFR1, MS4A1, NFATC2, SELL, PIK3CG, TGM2, CD79B, SYK, HRAS, MIR155HG
